Organism: Oryza sativa
Source: Plant Cell Marker DataBase (part 3 of 3)
Tissue: root epidermis

Markers, scrna-seq evidence, continued:
LOC_Os06g30924.1, LOC_Os06g30950, LOC_Os06g30950.1, LOC_Os06g30950.2, LOC_Os06g30970.1, LOC_Os06g31090, LOC_Os06g33200.1, LOC_Os06g33970.1, LOC_Os06g34390, LOC_Os06g34450, LOC_Os06g34530, LOC_Os06g34530.1, LOC_Os06g34790.1, LOC_Os06g35140, LOC_Os06g35410, LOC_Os06g35410.1, LOC_Os06g35520.1, LOC_Os06g35560, LOC_Os06g35650, LOC_Os06g35814, LOC_Os06g35830, LOC_Os06g36030, LOC_Os06g36080, LOC_Os06g36170, LOC_Os06g36490,
LOC_Os06g36560.1, LOC_Os06g36560.2, LOC_Os06g36740, LOC_Os06g37020, LOC_Os06g37070.1, LOC_Os06g37139.1, LOC_Os06g37180, LOC_Os06g37180.1, LOC_Os06g38294, LOC_Os06g38710.1, LOC_Os06g38950, LOC_Os06g38950.1, LOC_Os06g39140.1, LOC_Os06g39260, LOC_Os06g39470, LOC_Os06g39470.1, LOC_Os06g39912.1, LOC_Os06g40120, LOC_Os06g40450, LOC_Os06g41450.1, LOC_Os06g41770.1, LOC_Os06g41790, LOC_Os06g41940, LOC_Os06g42030, LOC_Os06g43000,
LOC_Os06g43090, LOC_Os06g43570, LOC_Os06g43640, LOC_Os06g43650.1, LOC_Os06g43660, LOC_Os06g43850, LOC_Os06g43850.1, LOC_Os06g44160, LOC_Os06g44870, LOC_Os06g44890, LOC_Os06g44910.1, LOC_Os06g44970, LOC_Os06g45060.1, LOC_Os06g45070.2, LOC_Os06g45110, LOC_Os06g45110.1, LOC_Os06g45120, LOC_Os06g45120.1, LOC_Os06g45140, LOC_Os06g45184.1, LOC_Os06g45370, LOC_Os06g45380, LOC_Os06g45380.1, LOC_Os06g45430, LOC_Os06g45500.1,
LOC_Os06g45830, LOC_Os06g45860, LOC_Os06g45860.1, LOC_Os06g45990, LOC_Os06g46000, LOC_Os06g46000.1, LOC_Os06g46000.2, LOC_Os06g46010, LOC_Os06g46270, LOC_Os06g46754, LOC_Os06g46970.1, LOC_Os06g46980.1, LOC_Os06g47130, LOC_Os06g47130.1, LOC_Os06g47200, LOC_Os06g47200.1, LOC_Os06g47340, LOC_Os06g47340.1, LOC_Os06g47340.2, LOC_Os06g47700, LOC_Os06g47700.1, LOC_Os06g48000, LOC_Os06g48040, LOC_Os06g48050, LOC_Os06g48170,
LOC_Os06g48330, LOC_Os06g48350, LOC_Os06g48500, LOC_Os06g48630, LOC_Os06g48680, LOC_Os06g48749.1, LOC_Os06g48780.1, LOC_Os06g48960, LOC_Os06g48960.1, LOC_Os06g49300, LOC_Os06g49340, LOC_Os06g49480.1, LOC_Os06g49500, LOC_Os06g49780.1, LOC_Os06g49800, LOC_Os06g49990, LOC_Os06g50000, LOC_Os06g50000.1, LOC_Os06g50120, LOC_Os06g50120.1, LOC_Os06g50120.2, LOC_Os06g50154.1, LOC_Os06g50230, LOC_Os06g50300, LOC_Os06g50300.1,
LOC_Os06g50330, LOC_Os06g50330.1, LOC_Os06g50390, LOC_Os06g50390.1, LOC_Os06g50600, LOC_Os06g50818, LOC_Os06g50840, LOC_Os06g50840.1, LOC_Os06g50920, LOC_Os06g51000, LOC_Os06g51050, LOC_Os06g51150, LOC_Os06g51230, LOC_Os06g51390, LOC_Os06g51410, LOC_Os06g51480, LOC_Os06g51510, LOC_Os06g51530.1, LOC_Os07g01370, LOC_Os07g01400, LOC_Os07g01400.1, LOC_Os07g01410, LOC_Os07g01410.1, LOC_Os07g01420, LOC_Os07g01420.1,
LOC_Os07g01440, LOC_Os07g01440.1, LOC_Os07g01560, LOC_Os07g01560.1, LOC_Os07g01620, LOC_Os07g01660, LOC_Os07g01660.1, LOC_Os07g01810, LOC_Os07g01910.2, LOC_Os07g01910.3, LOC_Os07g02000, LOC_Os07g02200, LOC_Os07g02210.1, LOC_Os07g02350, LOC_Os07g02800.1, LOC_Os07g03279, LOC_Os07g03499.1, LOC_Os07g04220, LOC_Os07g04220.1, LOC_Os07g04810, LOC_Os07g05570, LOC_Os07g05570.1, LOC_Os07g05580.1, LOC_Os07g05880, LOC_Os07g05950,
LOC_Os07g05950.1, LOC_Os07g06560, LOC_Os07g06590, LOC_Os07g06590.1, LOC_Os07g06680, LOC_Os07g06830.1, LOC_Os07g06830.2, LOC_Os07g06840, LOC_Os07g06850, LOC_Os07g07000, LOC_Os07g07560, LOC_Os07g07580, LOC_Os07g07930.1, LOC_Os07g07930.2, LOC_Os07g07990, LOC_Os07g07990.1, LOC_Os07g08000, LOC_Os07g08070, LOC_Os07g08120, LOC_Os07g08330.1, LOC_Os07g08440, LOC_Os07g08760, LOC_Os07g08790, LOC_Os07g09000, LOC_Os07g09000.1,
LOC_Os07g09040, LOC_Os07g09060, LOC_Os07g09340, LOC_Os07g09340.1, LOC_Os07g09394.1, LOC_Os07g09520, LOC_Os07g09520.1, LOC_Os07g09600, LOC_Os07g09630, LOC_Os07g09720, LOC_Os07g10110, LOC_Os07g10150, LOC_Os07g10246, LOC_Os07g10256, LOC_Os07g10256.1, LOC_Os07g10429, LOC_Os07g10440, LOC_Os07g10600, LOC_Os07g10830, LOC_Os07g11060, LOC_Os07g11060.1, LOC_Os07g12170, LOC_Os07g12200, LOC_Os07g12730, LOC_Os07g12730.1,
LOC_Os07g12782, LOC_Os07g12782.1, LOC_Os07g13530, LOC_Os07g14150, LOC_Os07g14150.1, LOC_Os07g14270, LOC_Os07g14270.1, LOC_Os07g14280, LOC_Os07g14850, LOC_Os07g14910, LOC_Os07g14910.1, LOC_Os07g17010, LOC_Os07g17400, LOC_Os07g17970, LOC_Os07g18120, LOC_Os07g19060, LOC_Os07g19444, LOC_Os07g20410, LOC_Os07g22640, LOC_Os07g22640.1, LOC_Os07g22720, LOC_Os07g22720.1, LOC_Os07g23570.1, LOC_Os07g23696, LOC_Os07g23790,
LOC_Os07g23850, LOC_Os07g25420, LOC_Os07g25420.1, LOC_Os07g25710, LOC_Os07g26110, LOC_Os07g26460, LOC_Os07g26490, LOC_Os07g26520.1, LOC_Os07g26630, LOC_Os07g26640, LOC_Os07g26690, LOC_Os07g26690.1, LOC_Os07g26700, LOC_Os07g27430, LOC_Os07g27430.1, LOC_Os07g27810, LOC_Os07g27810.1, LOC_Os07g27870, LOC_Os07g28250, LOC_Os07g28440, LOC_Os07g28480.1, LOC_Os07g29600, LOC_Os07g29780, LOC_Os07g30090, LOC_Os07g30774,
LOC_Os07g31190, LOC_Os07g31300.1, LOC_Os07g31370, LOC_Os07g31460, LOC_Os07g31610, LOC_Os07g31840, LOC_Os07g31884.1, LOC_Os07g32510.1, LOC_Os07g32570.1, LOC_Os07g32620, LOC_Os07g32800, LOC_Os07g33110, LOC_Os07g33270.1, LOC_Os07g33280.1, LOC_Os07g33320, LOC_Os07g33350, LOC_Os07g33630, LOC_Os07g33650.1, LOC_Os07g33650.2, LOC_Os07g34020, LOC_Os07g34020.1, LOC_Os07g34589.1, LOC_Os07g34670, LOC_Os07g34720, LOC_Os07g34920,
LOC_Os07g35300, LOC_Os07g35340, LOC_Os07g35370, LOC_Os07g35810, LOC_Os07g35860, LOC_Os07g36210, LOC_Os07g36210.1, LOC_Os07g36600, LOC_Os07g36820, LOC_Os07g37110.1, LOC_Os07g37290, LOC_Os07g37310, LOC_Os07g37310.1, LOC_Os07g37310.2, LOC_Os07g37320.1, LOC_Os07g37580, LOC_Os07g37580.1, LOC_Os07g37650, LOC_Os07g37740, LOC_Os07g37750, LOC_Os07g37890, LOC_Os07g37890.1, LOC_Os07g38100, LOC_Os07g38240, LOC_Os07g38360,
LOC_Os07g38470, LOC_Os07g38730, LOC_Os07g38760, LOC_Os07g38970, LOC_Os07g38970.1, LOC_Os07g39280, LOC_Os07g39510.1, LOC_Os07g39520, LOC_Os07g39520.1, LOC_Os07g39560, LOC_Os07g39720.1, LOC_Os07g39810.1, LOC_Os07g39860, LOC_Os07g40040, LOC_Os07g40150, LOC_Os07g40290.1, LOC_Os07g41230, LOC_Os07g41230.1, LOC_Os07g41280, LOC_Os07g41320, LOC_Os07g41340.1, LOC_Os07g41340.2, LOC_Os07g41350, LOC_Os07g41360, LOC_Os07g41370,
LOC_Os07g41600.1, LOC_Os07g41790.1, LOC_Os07g41850, LOC_Os07g41860, LOC_Os07g42300.1, LOC_Os07g42650, LOC_Os07g42810, LOC_Os07g42820, LOC_Os07g42890, LOC_Os07g42960, LOC_Os07g43070, LOC_Os07g43070.1, LOC_Os07g43170, LOC_Os07g43290, LOC_Os07g43350, LOC_Os07g43450, LOC_Os07g43670.1, LOC_Os07g43740, LOC_Os07g43810, LOC_Os07g43890.1, LOC_Os07g43900, LOC_Os07g44090, LOC_Os07g44180, LOC_Os07g44250, LOC_Os07g44250.1,
LOC_Os07g44280, LOC_Os07g44280.1, LOC_Os07g44350, LOC_Os07g44440.1, LOC_Os07g44450.1, LOC_Os07g44460, LOC_Os07g44460.1, LOC_Os07g44480, LOC_Os07g44550, LOC_Os07g44550.1, LOC_Os07g44590.1, LOC_Os07g44610, LOC_Os07g44650.1, LOC_Os07g44710, LOC_Os07g44780, LOC_Os07g44780.1, LOC_Os07g44790, LOC_Os07g44830, LOC_Os07g44830.1, LOC_Os07g44930, LOC_Os07g45060, LOC_Os07g45060.1, LOC_Os07g45090, LOC_Os07g45090.1, LOC_Os07g45260.1,
LOC_Os07g45290, LOC_Os07g45320, LOC_Os07g45320.1, LOC_Os07g46220, LOC_Os07g46220.1, LOC_Os07g46370, LOC_Os07g46380, LOC_Os07g46430, LOC_Os07g46490, LOC_Os07g46510, LOC_Os07g46510.1, LOC_Os07g46570, LOC_Os07g46570.1, LOC_Os07g46640, LOC_Os07g46670, LOC_Os07g46750.1, LOC_Os07g46830, LOC_Os07g46830.1, LOC_Os07g46910, LOC_Os07g47270, LOC_Os07g47530, LOC_Os07g47670.1, LOC_Os07g47700, LOC_Os07g47790.2, LOC_Os07g48140,
LOC_Os07g48140.1, LOC_Os07g48200, LOC_Os07g48390, LOC_Os07g48390.1, LOC_Os07g48430, LOC_Os07g48510, LOC_Os07g48550, LOC_Os07g48630, LOC_Os07g48754, LOC_Os07g48770, LOC_Os07g48780, LOC_Os07g48870, LOC_Os07g49040, LOC_Os07g49150, LOC_Os07g49240, LOC_Os07g49400.1, LOC_Os07g49520, LOC_Os08g01150.1, LOC_Os08g01330, LOC_Os08g01530, LOC_Os08g01610, LOC_Os08g01830.1, LOC_Os08g01850, LOC_Os08g01890.1, LOC_Os08g01950,
LOC_Os08g02120, LOC_Os08g02300, LOC_Os08g02340.1, LOC_Os08g02410.1, LOC_Os08g02420, LOC_Os08g02420.1, LOC_Os08g02690, LOC_Os08g02690.1, LOC_Os08g02700, LOC_Os08g03350.1, LOC_Os08g03350.2, LOC_Os08g03370, LOC_Os08g03400, LOC_Os08g03450.1, LOC_Os08g03584.1, LOC_Os08g03600, LOC_Os08g03610, LOC_Os08g03640.1, LOC_Os08g04270, LOC_Os08g04310.1, LOC_Os08g04360, LOC_Os08g04460, LOC_Os08g04460.1, LOC_Os08g04620, LOC_Os08g04620.1,
LOC_Os08g04630, LOC_Os08g04630.1, LOC_Os08g05520, LOC_Os08g05570, LOC_Os08g05660, LOC_Os08g05720, LOC_Os08g05830, LOC_Os08g05870, LOC_Os08g05890, LOC_Os08g06020, LOC_Os08g06040.1, LOC_Os08g06100, LOC_Os08g06100.1, LOC_Os08g06120, LOC_Os08g06380, LOC_Os08g06460, LOC_Os08g06470, LOC_Os08g06550.2, LOC_Os08g06550.3, LOC_Os08g06640, LOC_Os08g07200, LOC_Os08g07620.1, LOC_Os08g07760, LOC_Os08g07970, LOC_Os08g08040.1,
LOC_Os08g08090, LOC_Os08g08190, LOC_Os08g08970, LOC_Os08g08980.1, LOC_Os08g09180.2, LOC_Os08g09200, LOC_Os08g09200.1, LOC_Os08g09240.1, LOC_Os08g10080, LOC_Os08g10450, LOC_Os08g10450.1, LOC_Os08g10608.1, LOC_Os08g12760, LOC_Os08g12820, LOC_Os08g12820.1, LOC_Os08g13280.1, LOC_Os08g13350, LOC_Os08g13690.1, LOC_Os08g13920, LOC_Os08g14108, LOC_Os08g14230, LOC_Os08g14330, LOC_Os08g14620, LOC_Os08g14640, LOC_Os08g14760,
LOC_Os08g14760.1, LOC_Os08g15040, LOC_Os08g15170, LOC_Os08g15420, LOC_Os08g15650, LOC_Os08g15840, LOC_Os08g16050.1, LOC_Os08g17060.1, LOC_Os08g17650, LOC_Os08g17680, LOC_Os08g17680.1, LOC_Os08g18044, LOC_Os08g18110, LOC_Os08g20020, LOC_Os08g20130, LOC_Os08g20544, LOC_Os08g20570, LOC_Os08g20570.1, LOC_Os08g21760, LOC_Os08g22864, LOC_Os08g23360, LOC_Os08g23810, LOC_Os08g24200, LOC_Os08g24434, LOC_Os08g24434.1,
LOC_Os08g25010, LOC_Os08g25310, LOC_Os08g25310.1, LOC_Os08g25720, LOC_Os08g27070.1, LOC_Os08g27720, LOC_Os08g27720.1, LOC_Os08g27720.2, LOC_Os08g27840.1, LOC_Os08g28680, LOC_Os08g28730, LOC_Os08g28730.1, LOC_Os08g28784, LOC_Os08g28970, LOC_Os08g28970.1, LOC_Os08g30730, LOC_Os08g30740, LOC_Os08g30740.1, LOC_Os08g30770, LOC_Os08g30770.1, LOC_Os08g30790.1, LOC_Os08g30790.2, LOC_Os08g31260, LOC_Os08g31410, LOC_Os08g31510,
LOC_Os08g31630, LOC_Os08g31700, LOC_Os08g31700.1, LOC_Os08g31850, LOC_Os08g31860, LOC_Os08g31890, LOC_Os08g31940, LOC_Os08g31940.1, LOC_Os08g31950.1, LOC_Os08g31950.2, LOC_Os08g32060, LOC_Os08g32080.1, LOC_Os08g32120, LOC_Os08g32170.1, LOC_Os08g32170.2, LOC_Os08g32610, LOC_Os08g32980, LOC_Os08g33110, LOC_Os08g33210, LOC_Os08g33370, LOC_Os08g33370.2, LOC_Os08g33440, LOC_Os08g33460.1, LOC_Os08g33460.2, LOC_Os08g33590,
LOC_Os08g33630.1, LOC_Os08g33630.2, LOC_Os08g33710, LOC_Os08g33720, LOC_Os08g33750, LOC_Os08g33750.1, LOC_Os08g34150, LOC_Os08g34190, LOC_Os08g34190.1, LOC_Os08g34280, LOC_Os08g34290.1, LOC_Os08g34640, LOC_Os08g35190, LOC_Os08g35190.1, LOC_Os08g35305, LOC_Os08g35470, LOC_Os08g35480, LOC_Os08g35620, LOC_Os08g36020, LOC_Os08g36410, LOC_Os08g36410.1, LOC_Os08g36630, LOC_Os08g37050, LOC_Os08g37060, LOC_Os08g37060.1,
LOC_Os08g37320, LOC_Os08g37370, LOC_Os08g37490, LOC_Os08g37490.1, LOC_Os08g37690, LOC_Os08g38170, LOC_Os08g38170.1, LOC_Os08g38600, LOC_Os08g38710.1, LOC_Os08g38710.2, LOC_Os08g38900, LOC_Os08g38900.1, LOC_Os08g39080, LOC_Os08g39290.1, LOC_Os08g39300.1, LOC_Os08g39450, LOC_Os08g39490, LOC_Os08g39630, LOC_Os08g40080, LOC_Os08g40250, LOC_Os08g40500, LOC_Os08g40500.1, LOC_Os08g40510, LOC_Os08g40620, LOC_Os08g40880,
LOC_Os08g41210.1, LOC_Os08g41210.2, LOC_Os08g41280, LOC_Os08g41290, LOC_Os08g41300.1, LOC_Os08g41320, LOC_Os08g41320.1, LOC_Os08g41329, LOC_Os08g41340, LOC_Os08g41680, LOC_Os08g41890, LOC_Os08g42000.1, LOC_Os08g42030, LOC_Os08g42050, LOC_Os08g42370, LOC_Os08g42370.1, LOC_Os08g42410, LOC_Os08g42550, LOC_Os08g42590.2, LOC_Os08g42590.3, LOC_Os08g43130, LOC_Os08g43130.1, LOC_Os08g43270, LOC_Os08g43320, LOC_Os08g43360,
LOC_Os08g43480, LOC_Os08g43490.1, LOC_Os08g43540, LOC_Os08g43580.1, LOC_Os08g43640, LOC_Os08g43640.1, LOC_Os08g43940, LOC_Os08g43980, LOC_Os08g44010, LOC_Os08g44020, LOC_Os08g44250, LOC_Os08g44250.1, LOC_Os08g44460.1, LOC_Os08g44460.2, LOC_Os08g44460.3, LOC_Os08g44480.1, LOC_Os08g44850, LOC_Os08g45070, LOC_Os08g45210.1, LOC_Os08g45210.2, LOC_Os08g45220, LOC_Os08g45220.1, LOC_Os09g02650, LOC_Os09g02700.1, LOC_Os09g03090,
LOC_Os09g04720, LOC_Os09g04730, LOC_Os09g04730.1, LOC_Os09g06770, LOC_Os09g06970, LOC_Os09g07350, LOC_Os09g07360, LOC_Os09g07510, LOC_Os09g07830, LOC_Os09g07920, LOC_Os09g09480, LOC_Os09g09560.1, LOC_Os09g10274.1, LOC_Os09g10820, LOC_Os09g10940.1, LOC_Os09g10950, LOC_Os09g11970, LOC_Os09g12230, LOC_Os09g12230.1, LOC_Os09g12400, LOC_Os09g12600, LOC_Os09g12750, LOC_Os09g13650, LOC_Os09g13870, LOC_Os09g13870.1,
LOC_Os09g13890, LOC_Os09g14510, LOC_Os09g14580, LOC_Os09g14580.1, LOC_Os09g14700, LOC_Os09g15044, LOC_Os09g15365, LOC_Os09g15420, LOC_Os09g15420.1, LOC_Os09g15500, LOC_Os09g15510, LOC_Os09g15550.1, LOC_Os09g15770, LOC_Os09g15790, LOC_Os09g15820, LOC_Os09g16920, LOC_Os09g17830, LOC_Os09g18010, LOC_Os09g18109.1, LOC_Os09g18390, LOC_Os09g18406, LOC_Os09g18450.1, LOC_Os09g19140, LOC_Os09g19350, LOC_Os09g19640,
LOC_Os09g19890, LOC_Os09g20090, LOC_Os09g20150, LOC_Os09g20220, LOC_Os09g20350, LOC_Os09g20350.1, LOC_Os09g20630, LOC_Os09g20640, LOC_Os09g20660, LOC_Os09g21210.1, LOC_Os09g21230, LOC_Os09g21780, LOC_Os09g22440, LOC_Os09g22440.1, LOC_Os09g23360, LOC_Os09g24200, LOC_Os09g24350, LOC_Os09g24370, LOC_Os09g24540.1, LOC_Os09g24690.1, LOC_Os09g24700, LOC_Os09g25070, LOC_Os09g25320, LOC_Os09g25330, LOC_Os09g25390,
LOC_Os09g25460, LOC_Os09g25460.1, LOC_Os09g25490, LOC_Os09g25490.1, LOC_Os09g25560, LOC_Os09g25770, LOC_Os09g26300, LOC_Os09g26310, LOC_Os09g26400, LOC_Os09g26490, LOC_Os09g26500, LOC_Os09g26500.1, LOC_Os09g26610, LOC_Os09g26610.1, LOC_Os09g26780, LOC_Os09g26900, LOC_Os09g26900.1, LOC_Os09g26900.2, LOC_Os09g27010, LOC_Os09g27830, LOC_Os09g27830.1, LOC_Os09g28000, LOC_Os09g28210, LOC_Os09g28470, LOC_Os09g28600,
LOC_Os09g28850, LOC_Os09g28850.1, LOC_Os09g28910, LOC_Os09g29270.1, LOC_Os09g29300.1, LOC_Os09g29396, LOC_Os09g29396.1, LOC_Os09g29660, LOC_Os09g29660.1, LOC_Os09g29890, LOC_Os09g29930.1, LOC_Os09g29970, LOC_Os09g30254, LOC_Os09g30360, LOC_Os09g30478, LOC_Os09g30486, LOC_Os09g30486.1, LOC_Os09g30490.1, LOC_Os09g30980, LOC_Os09g31120, LOC_Os09g31200, LOC_Os09g31260, LOC_Os09g31260.1, LOC_Os09g31410, LOC_Os09g31410.1,
LOC_Os09g31430, LOC_Os09g31466, LOC_Os09g31478, LOC_Os09g31970.1, LOC_Os09g32080, LOC_Os09g32220, LOC_Os09g32240, LOC_Os09g32330.1, LOC_Os09g32489.1, LOC_Os09g32510, LOC_Os09g32510.1, LOC_Os09g32526, LOC_Os09g32550, LOC_Os09g32760, LOC_Os09g32800.1, LOC_Os09g32840, LOC_Os09g32960, LOC_Os09g32976.1, LOC_Os09g33450, LOC_Os09g33500, LOC_Os09g33500.1, LOC_Os09g33559, LOC_Os09g33559.1, LOC_Os09g33790, LOC_Os09g33790.1,
LOC_Os09g33810, LOC_Os09g33860, LOC_Os09g33860.1, LOC_Os09g33860.2, LOC_Os09g33950, LOC_Os09g33950.1, LOC_Os09g33986.1, LOC_Os09g34040, LOC_Os09g34100, LOC_Os09g34304.1, LOC_Os09g34320, LOC_Os09g34860, LOC_Os09g34960, LOC_Os09g34970, LOC_Os09g35630, LOC_Os09g35730, LOC_Os09g35860, LOC_Os09g36160, LOC_Os09g36350, LOC_Os09g36520, LOC_Os09g36520.1, LOC_Os09g36710, LOC_Os09g36730.1, LOC_Os09g36750, LOC_Os09g36770,
LOC_Os09g36770.1, LOC_Os09g36790.1, LOC_Os09g36800, LOC_Os09g36830, LOC_Os09g36860.1, LOC_Os09g36940, LOC_Os09g37100, LOC_Os09g37100.1, LOC_Os09g38020, LOC_Os09g38030, LOC_Os09g38130.1, LOC_Os09g38370, LOC_Os09g38530, LOC_Os09g38530.1, LOC_Os09g38560.2, LOC_Os09g38740, LOC_Os09g38920, LOC_Os09g38920.1, LOC_Os09g39400.1, LOC_Os09g39440, LOC_Os09g39540.1, LOC_Os09g39550.1, LOC_Os09g39760, LOC_Os09g39940.1, LOC_Os10g01610,
LOC_Os10g02040, LOC_Os10g02360, LOC_Os10g02360.1, LOC_Os10g02380.1, LOC_Os10g02394.1, LOC_Os10g03400, LOC_Os10g04225, LOC_Os10g04270, LOC_Os10g04860, LOC_Os10g05020, LOC_Os10g05130, LOC_Os10g05369, LOC_Os10g06630, LOC_Os10g06690, LOC_Os10g07440, LOC_Os10g08550.2, LOC_Os10g08550.3, LOC_Os10g08840, LOC_Os10g08930.1, LOC_Os10g10500, LOC_Os10g10500.1, LOC_Os10g10620, LOC_Os10g11260, LOC_Os10g11500, LOC_Os10g11500.1,
LOC_Os10g11730, LOC_Os10g11730.1, LOC_Os10g12750, LOC_Os10g13550.1, LOC_Os10g13550.2, LOC_Os10g13842, LOC_Os10g14180, LOC_Os10g14194.1, LOC_Os10g14194.2, LOC_Os10g14194.3, LOC_Os10g16974, LOC_Os10g17280, LOC_Os10g17280.1, LOC_Os10g17489, LOC_Os10g17660, LOC_Os10g18170, LOC_Os10g18170.1, LOC_Os10g20235, LOC_Os10g20510, LOC_Os10g20600, LOC_Os10g20830, LOC_Os10g21670.1, LOC_Os10g21810, LOC_Os10g21910, LOC_Os10g22330.1,
LOC_Os10g22520.1, LOC_Os10g22520.2, LOC_Os10g22570, LOC_Os10g22570.1, LOC_Os10g23060, LOC_Os10g23090, LOC_Os10g24800, LOC_Os10g24810, LOC_Os10g25090, LOC_Os10g25090.1, LOC_Os10g25130, LOC_Os10g25170, LOC_Os10g25830, LOC_Os10g25900, LOC_Os10g26500, LOC_Os10g26500.1, LOC_Os10g26540.2, LOC_Os10g26640.1, LOC_Os10g27120, LOC_Os10g27174.1, LOC_Os10g27190.1, LOC_Os10g27280, LOC_Os10g27980, LOC_Os10g28050.1, LOC_Os10g28170,
LOC_Os10g28200.1, LOC_Os10g28200.2, LOC_Os10g28240.1, LOC_Os10g28240.2, LOC_Os10g28350, LOC_Os10g28610, LOC_Os10g29559, LOC_Os10g29620, LOC_Os10g30054, LOC_Os10g30090, LOC_Os10g30090.1, LOC_Os10g30150, LOC_Os10g30330, LOC_Os10g30340, LOC_Os10g30340.1, LOC_Os10g30450, LOC_Os10g30530, LOC_Os10g30580, LOC_Os10g30580.1, LOC_Os10g30600, LOC_Os10g30750, LOC_Os10g30790.1, LOC_Os10g30790.2, LOC_Os10g31640, LOC_Os10g31640.1,
LOC_Os10g31660, LOC_Os10g31660.1, LOC_Os10g31710, LOC_Os10g32700, LOC_Os10g32700.1, LOC_Os10g32820.1, LOC_Os10g32920.1, LOC_Os10g32980, LOC_Os10g32980.1, LOC_Os10g33350, LOC_Os10g33450, LOC_Os10g33630, LOC_Os10g33630.1, LOC_Os10g33800.1, LOC_Os10g33800.2, LOC_Os10g33920, LOC_Os10g34440, LOC_Os10g34450.1, LOC_Os10g34801, LOC_Os10g34920.1, LOC_Os10g34920.2, LOC_Os10g35040, LOC_Os10g35294, LOC_Os10g35294.1, LOC_Os10g35630.1,
LOC_Os10g35720, LOC_Os10g35770, LOC_Os10g35960, LOC_Os10g36030, LOC_Os10g36200, LOC_Os10g36480, LOC_Os10g36650, LOC_Os10g36650.2, LOC_Os10g36650.3, LOC_Os10g36870, LOC_Os10g36924, LOC_Os10g37190, LOC_Os10g37190.1, LOC_Os10g37190.2, LOC_Os10g37230, LOC_Os10g37240, LOC_Os10g37480, LOC_Os10g38030, LOC_Os10g38090, LOC_Os10g38189.2, LOC_Os10g38495.1, LOC_Os10g38580.1, LOC_Os10g38600.1, LOC_Os10g38600.2, LOC_Os10g38670,
LOC_Os10g38740.1, LOC_Os10g38780.1, LOC_Os10g38820, LOC_Os10g38880, LOC_Os10g38940, LOC_Os10g38970, LOC_Os10g39090.1, LOC_Os10g39100.1, LOC_Os10g39110, LOC_Os10g39160, LOC_Os10g39170.1, LOC_Os10g39220, LOC_Os10g39406.1, LOC_Os10g39620, LOC_Os10g39810, LOC_Os10g39820, LOC_Os10g39890, LOC_Os10g40120, LOC_Os10g40120.1, LOC_Os10g40270, LOC_Os10g40360.1, LOC_Os10g40360.2, LOC_Os10g40390, LOC_Os10g40390.1, LOC_Os10g40460.1,
LOC_Os10g40470, LOC_Os10g40480.1, LOC_Os10g40550.1, LOC_Os10g40550.2, LOC_Os10g40584, LOC_Os10g40600, LOC_Os10g40600.1, LOC_Os10g40620, LOC_Os10g40710, LOC_Os10g40730.1, LOC_Os10g41200, LOC_Os10g41400.1, LOC_Os10g41410.1, LOC_Os10g41430, LOC_Os10g41490, LOC_Os10g41550, LOC_Os10g42100, LOC_Os10g42190, LOC_Os10g42190.1, LOC_Os10g42640, LOC_Os10g42750, LOC_Os10g42820, LOC_Os10g42840, LOC_Os10g42840.1, LOC_Os10g42870,
LOC_Os10g42900, LOC_Os10g42900.1, LOC_Os11g01040.1, LOC_Os11g01300, LOC_Os11g01380, LOC_Os11g01570, LOC_Os11g01740, LOC_Os11g02070, LOC_Os11g02130, LOC_Os11g02130.1, LOC_Os11g02200, LOC_Os11g02240, LOC_Os11g02240.1, LOC_Os11g02290.1, LOC_Os11g02290.2, LOC_Os11g02300, LOC_Os11g02600, LOC_Os11g03130, LOC_Os11g03370, LOC_Os11g03370.1, LOC_Os11g03380, LOC_Os11g03400.1, LOC_Os11g03730, LOC_Os11g04010, LOC_Os11g04350,
LOC_Os11g04350.1, LOC_Os11g04409, LOC_Os11g04980, LOC_Os11g05050, LOC_Os11g05050.1, LOC_Os11g05070, LOC_Os11g05120.1, LOC_Os11g05240, LOC_Os11g05240.1, LOC_Os11g05400, LOC_Os11g05530, LOC_Os11g05562.1, LOC_Os11g05614, LOC_Os11g05770.1, LOC_Os11g05800, LOC_Os11g05880, LOC_Os11g05880.1, LOC_Os11g06170, LOC_Os11g06240.1, LOC_Os11g06340, LOC_Os11g06390, LOC_Os11g06390.1, LOC_Os11g06700, LOC_Os11g06720, LOC_Os11g06860,
LOC_Os11g07040, LOC_Os11g07040.1, LOC_Os11g07280, LOC_Os11g07440, LOC_Os11g07670.1, LOC_Os11g07670.2, LOC_Os11g07680.1, LOC_Os11g07889, LOC_Os11g07950, LOC_Os11g08300, LOC_Os11g08380.1, LOC_Os11g08380.2, LOC_Os11g08380.3, LOC_Os11g08950, LOC_Os11g09040, LOC_Os11g09180, LOC_Os11g09230, LOC_Os11g09280, LOC_Os11g09280.1, LOC_Os11g10045, LOC_Os11g10870, LOC_Os11g11100, LOC_Os11g11390.1, LOC_Os11g11890, LOC_Os11g13810,
LOC_Os11g14070, LOC_Os11g14220, LOC_Os11g14300, LOC_Os11g16280, LOC_Os11g16299, LOC_Os11g16320, LOC_Os11g16990, LOC_Os11g17930, LOC_Os11g17930.1, LOC_Os11g17970, LOC_Os11g18170.1, LOC_Os11g19480, LOC_Os11g19871.1, LOC_Os11g20790.1, LOC_Os11g21990, LOC_Os11g24060, LOC_Os11g24060.1, LOC_Os11g24560, LOC_Os11g24610.1, LOC_Os11g25260, LOC_Os11g25560, LOC_Os11g25560.1, LOC_Os11g26850, LOC_Os11g26850.1, LOC_Os11g26860,
LOC_Os11g26860.1, LOC_Os11g28310, LOC_Os11g29190.1, LOC_Os11g29200, LOC_Os11g29290.1, LOC_Os11g29290.2, LOC_Os11g29400.1, LOC_Os11g29614.1, LOC_Os11g29910, LOC_Os11g30810, LOC_Os11g30910, LOC_Os11g30910.1, LOC_Os11g31060.1, LOC_Os11g31590, LOC_Os11g32240, LOC_Os11g32620, LOC_Os11g33050, LOC_Os11g33090, LOC_Os11g33100, LOC_Os11g33110, LOC_Os11g33240, LOC_Os11g33270.1, LOC_Os11g35350.1, LOC_Os11g37550, LOC_Os11g37640,
LOC_Os11g37690, LOC_Os11g37700.1, LOC_Os11g37700.2, LOC_Os11g37700.3, LOC_Os11g37880, LOC_Os11g37890, LOC_Os11g37950.1, LOC_Os11g38050, LOC_Os11g38650, LOC_Os11g38710, LOC_Os11g38800, LOC_Os11g38810, LOC_Os11g38990, LOC_Os11g39010, LOC_Os11g39130, LOC_Os11g39220, LOC_Os11g39220.1, LOC_Os11g39530, LOC_Os11g39990, LOC_Os11g40070, LOC_Os11g40100, LOC_Os11g40140.1, LOC_Os11g40590.1, LOC_Os11g41130, LOC_Os11g41150,
LOC_Os11g41160, LOC_Os11g41600, LOC_Os11g41600.1, LOC_Os11g41875.1, LOC_Os11g41890, LOC_Os11g42080, LOC_Os11g42480, LOC_Os11g42500, LOC_Os11g42790, LOC_Os11g42940.1, LOC_Os11g42940.2, LOC_Os11g42950.1, LOC_Os11g42960.1, LOC_Os11g43200, LOC_Os11g43900.1, LOC_Os11g43980, LOC_Os11g44420, LOC_Os11g45320, LOC_Os11g45346, LOC_Os11g45890, LOC_Os11g46860.1, LOC_Os11g47330, LOC_Os11g47330.1, LOC_Os11g47330.2, LOC_Os11g47500,
LOC_Os11g47520, LOC_Os11g47520.1, LOC_Os11g47530, LOC_Os11g47550, LOC_Os11g47760.1, LOC_Os11g47809.1, LOC_Os11g47809.2, LOC_Os11g47840, LOC_Os11g48020, LOC_Os11g48030, LOC_Os11g48040, LOC_Os11g48060, LOC_Os12g01030, LOC_Os12g01030.1, LOC_Os12g01390, LOC_Os12g01400.1, LOC_Os12g01560, LOC_Os12g01740, LOC_Os12g02030, LOC_Os12g02040, LOC_Os12g02040.1, LOC_Os12g02080, LOC_Os12g02080.1, LOC_Os12g02150, LOC_Os12g02200,
LOC_Os12g02200.1, LOC_Os12g02240.1, LOC_Os12g02240.2, LOC_Os12g02250, LOC_Os12g02370, LOC_Os12g02830, LOC_Os12g03090.1, LOC_Os12g03470, LOC_Os12g03710, LOC_Os12g04020, LOC_Os12g04120, LOC_Os12g04150.1, LOC_Os12g04990, LOC_Os12g05050, LOC_Os12g05380, LOC_Os12g05900, LOC_Os12g06080, LOC_Os12g06180, LOC_Os12g06490, LOC_Os12g06510, LOC_Os12g06660, LOC_Os12g06780, LOC_Os12g06840, LOC_Os12g06850, LOC_Os12g07140,
LOC_Os12g07220, LOC_Os12g07220.1, LOC_Os12g07230, LOC_Os12g07490.1, LOC_Os12g07550, LOC_Os12g07580, LOC_Os12g07670, LOC_Os12g07710, LOC_Os12g07714, LOC_Os12g07990.1, LOC_Os12g07990.2, LOC_Os12g08160, LOC_Os12g08170, LOC_Os12g08200, LOC_Os12g08200.1, LOC_Os12g08720, LOC_Os12g08810, LOC_Os12g09620.1, LOC_Os12g09640.1, LOC_Os12g09640.2, LOC_Os12g10320, LOC_Os12g10730, LOC_Os12g10740.1, LOC_Os12g12880.1, LOC_Os12g13340,
LOC_Os12g13380, LOC_Os12g13590, LOC_Os12g13674, LOC_Os12g13674.1, LOC_Os12g15470, LOC_Os12g16010.1, LOC_Os12g17310, LOC_Os12g17430, LOC_Os12g18110, LOC_Os12g18650, LOC_Os12g18880, LOC_Os12g19304, LOC_Os12g21890, LOC_Os12g23280.1, LOC_Os12g24020, LOC_Os12g24020.1, LOC_Os12g24490.1, LOC_Os12g24580, LOC_Os12g25090.1, LOC_Os12g25210.1, LOC_Os12g25690, LOC_Os12g25690.1, LOC_Os12g25700, LOC_Os12g25700.1, LOC_Os12g26880,
LOC_Os12g26960, LOC_Os12g27440, LOC_Os12g28015, LOC_Os12g29330.1, LOC_Os12g29340.1, LOC_Os12g29550, LOC_Os12g29740, LOC_Os12g29950, LOC_Os12g29950.1, LOC_Os12g30540, LOC_Os12g31490, LOC_Os12g31780, LOC_Os12g31780.2, LOC_Os12g31780.3, LOC_Os12g31850, LOC_Os12g31850.1, LOC_Os12g31860.1, LOC_Os12g32230, LOC_Os12g32240.1, LOC_Os12g32240.2, LOC_Os12g32620, LOC_Os12g32950.2, LOC_Os12g32950.3, LOC_Os12g32970, LOC_Os12g32980,
LOC_Os12g33080, LOC_Os12g34360, LOC_Os12g34389.2, LOC_Os12g35260, LOC_Os12g35290, LOC_Os12g35320, LOC_Os12g35670, LOC_Os12g36180, LOC_Os12g36670, LOC_Os12g36670.1, LOC_Os12g36760, LOC_Os12g36810, LOC_Os12g36850.1, LOC_Os12g36850.2, LOC_Os12g36880.1, LOC_Os12g36880.2, LOC_Os12g37410, LOC_Os12g37410.1, LOC_Os12g37419, LOC_Os12g37560, LOC_Os12g37780, LOC_Os12g37840, LOC_Os12g37840.1, LOC_Os12g37880, LOC_Os12g38000.1,
LOC_Os12g38010.1, LOC_Os12g38110, LOC_Os12g38170.1, LOC_Os12g38490, LOC_Os12g38689.1, LOC_Os12g38850, LOC_Os12g38920, LOC_Os12g38920.1, LOC_Os12g38930, LOC_Os12g39100, LOC_Os12g39200, LOC_Os12g39220.1, LOC_Os12g39380, LOC_Os12g39400.1, LOC_Os12g40380, LOC_Os12g40830, LOC_Os12g40890, LOC_Os12g40890.1, LOC_Os12g40900, LOC_Os12g40900.1, LOC_Os12g40900.2, LOC_Os12g41220, LOC_Os12g41390, LOC_Os12g41600, LOC_Os12g41600.1,
LOC_Os12g41800, LOC_Os12g41970, LOC_Os12g42180.1, LOC_Os12g42200.1, LOC_Os12g42200.2, LOC_Os12g42200.3, LOC_Os12g42230, LOC_Os12g42876, LOC_Os12g42884, LOC_Os12g42980, LOC_Os12g42980.1, LOC_Os12g42980.2, LOC_Os12g43320, LOC_Os12g43490, LOC_Os12g43490.1, LOC_Os12g43620, LOC_Os12g43950, LOC_Os12g44020, LOC_Os12g44020.1, LOC_Os12g44150, LPR1, MYBS2, NAC077, NSHB2, NSHB3,
NSHB4, OCPI2, Os01g0119050, Os01g0259300, Os01g0615050, Os01g0666900, Os01g0734466, Os01g0769100, Os01g0795700, Os01g0920500, Os02g0176650, Os02g0657850, Os02g0763800, Os02g0787700, Os03g0144300, Os03g0167100, Os03g0353701, Os03g0774600, Os03g0779500, Os04g0103601, Os04g0406300, Os04g0453300, Os04g0654500, Os04g0691400, Os05g0443400,
Os06g0180100, Os06g0236266, Os06g0249350, Os06g0585900, Os06g0627100, Os06g0696566, Os07g0115500, Os07g0281800, Os07g0587300, Os09g0322400, Os09g0458300, Os10g0490900, Os11g0147150, Os11g0226400, Os11g0236932, Os12g0410050, Os12g0528801, OsCDT4, OsGNOM1, OsGSTU30, OSJNBa0069E14.10, OsWAK72, OsWD40-34

Cell type: root epidermis, root epidermis
Plant Ontology: PO:0006036
